NKX2-3 (NK2 homeobox 3)
Homo sapiens, ChEA3 tissue library, muscle

Content: genes co-expressed with the factor in samples of this tissue

Co-expressed genes (300):
PDZRN4, MAB21L2, MTCYBP21, MYH11, UBXN10, RP11-598O12.1, LIPI, LHCGR, EPHA6, NT5DC3, BMP3, TACR2, GTF2A1L, PSD, CTB-133G6.1, RBFOX3, GLP2R, TPSG1, GPR17, STON1-GTF2A1L, ACTG2, RP11-346E8.1, PLA2G2F, SKOR2, PRIMA1,
CSRP1, C3orf70, RP11-379I19.2, MTND5P1, GRIK3, FOXP2, CACNA1H, KCNMA1, CHRM3, RP11-462D18.2, GNAO1, FNBP1, ELOBP3, FAXC, BTC, RP11-114M1.3, MYLK, METTL24, NTSR1, RPL7L1P9, CNGA3, PCSK7, PRKCB, STON1, CTBP2P5,
SLC8A2, NDE1, PIRT, SLC5A7, SHANK2, LPP, TNS1, PCP4L1, ZNF33BP1, PGM5, TCEAL2, NECAB1, LRRC3, RASSF3, PLXNB3, PDE3A, MORN5, LIMS2, TMEM252, PTCHD1, MEIS1, AC009474.1, AC010886.2, RP11-152F13.13, PDE3B,
AC005588.2, RP11-301A5.2, SEZ6, SLFNL1, TMTC2, RHOB, CDHR3, STARD9, JCAD, EPHA7, NBEA, AOC4P, SMTN, FZD5, BTG2, NPY4R, DIP2C-AS1, RP11-9M16.3, FLNA, SAXO6, ZNF354B, ADGRB3, SBF1P1, KIT, MYO7B,
MTCL1, PDE9A, MTND4P8, HPGD, KRT24, AQP8, VIP, MST1L, USP9YP25, GPRASP1, ZFHX3, PRDM6, RP11-231N9.1, RBM17P2, PBX1, CNKSR3, STAB2, SLC5A9, CNN1, NKX3-2, RP11-216M21.1, NPY4R2, MTCO1P9, CACNA1C, NEXMIF,
TES, JMY, CNTNAP3B, PPP1R12A, GEM, FGFR2, PTBP2, DNM1P51, C22orf23, BRSK2, LMOD1, CCT4P2, LBR, RBPMS, RGS1, GJC1, RP11-292B8.2, PRICKLE2, LAMA5, SLMAP, NRP2, FOS, QRFP, CARTPT, KLHL23,
CDH19, PLA2G2C, RAP1A, CAB39L, ANKRD20A18P, RP11-452D2.2, MT1JP, RP11-23J18.1, TNRC18, SACK1D, MTATP6P9, ITGA1, HSPE1P11, FAT4, DSTN, GS1-124K5.10, STUM, SHISAL1, GLI3, CLCA4, COX6CP15, SCN7A, TMOD2, C1QTNF7, TACC1,
CHL1, PTPRZ1, OBP2A, AC159540.14, RP1-27C22.1, REPS2, DENND3, GRIP1, TSPAN2, LRBA, IQCN, NHSL2, ITPKB, MTND4P20, FOXP1, IRAG1, CNTNAP3P2, SLC26A2, ST6GALNAC5, CNTNAP3, LMO3, BCL11A, MTND6P21, TLN1, NCS1,
LSAMP, ROR2, ATP2B4, SON, GPRIN2, NKD1, PCDH7, SSUH2, NOS1AP, SLFN13, SYNPO2, PUM2, KLHL42, PLEKHG3, MYL9, RP11-174F8.1, SORBS1, MSRB3, ENAH, AK3P5, LRRC1, NRXN1, NFIA, CNR1, EGLN3P1,
UGT1A13P, PPP1R12B, TBC1D1, NRXN3, VCL, TOX, ANXA8L1, DNAJB1P1, GOT1L1, DIXDC1, PJA2, CRYBG3, MTCL2, PLEKHH2, GDF6, PI15, MIDEAS, PTGER3, AFF3, RP1-72E17.2, IL5, AOC3, KCTD15, TPCN2, PGR,
SARM1, C1orf226, ZNF483, AKT3, SPOP, GASK1A, MECP2, PLEKHO1, RAB23, HYDIN2, MFHAS1, SYDE2, GUCY1A1, DSC3, AMELX, CSPG4P12, GLB1L2, DCDC2B, SOCS2, AC019070.1, CSPG4, CCDC85C, TFAP2C, RP11-295B17.6, EGR1,
RBMY2YP, ST6GAL2, BLZF2P, RP11-342A23.1, GNAQ, MICALL1, PITPNM3, OGA, SPATA12, ABI2, DYNC1I1, LRRC37A4P, DAPK1, NSD3, TIPE1, MBD5, FARP1, RP11-822E23.6, ATRNL1, GSG1L, ESYT3, AHNAK2, NGB, TENT5B, NACC2
